# Strudwick Syndrome

Organism: Homo sapiens
Source: Enrichr library GeDiPNet 2023
Set type: genes associated with a disease
Resource: http://gedipnet.bicnirrh.res.in/

Genes (10):
ACP5, CFAP410, COL2A1, EFL1, FN1, GPX4, PAM16, PCYT1A, TRIP11, TRPV4
